Organism: Macaca mulatta
Source: Gene Ontology annotations
Aspect: cellular component
Evidence codes: IBA biological aspect of ancestor; IEA electronic annotation

Genes annotated directly (3):
- BCL6 (BCL6 transcription repressor): colocalizes with, IEA
- HMCES (5-hydroxymethylcytosine binding, ES cell specific): is active in, IBA; IEA
- POLH (DNA polymerase eta): is active in, IBA

Genes annotated directly: located in, IEA (15):
DMAP1 DNMT1 DONSON H2AX MRE11 NBN PCNA PRIMPOL RAD18 RTF2 TP53 TP53BP1 UBE2B UHRF1 WRN

Genes annotated directly: is active in, IEA (5):
BRIP1 MUS81 RECQL5 SHMT1 TYMS

Genes annotated directly: is active in, IBA | located in, IEA (5):
RAD51C, RADX, XRCC3, XRCC2, RAD51B

Further genes annotated to more specific terms (43):
TIPIN, REV1, CARM1, XPA, RFC4, SMARCAL1, ETAA1, POLD2, PRPF19, BCAS2, EME2, PLRG1, POLD4, TWNK, A0A5F7ZUD2, POLD3, MMS22L, F7DM39, HELB, BAZ1B, RFC1, RFC2, ZRANB3, PRIM2, SMARCAD1,
RPA1, HLTF, RPA2, MCM10, WDHD1, RFC3, TIMELESS, POLA2, TONSL, PRIM1, RPA3, LOC719262, PARP1, CDC5L, ZMIZ2, POLA1, SMARCA5, RFC5

GO term: replication fork
The Y-shaped region of a replicating DNA molecule, resulting from the separation of the DNA strands and in which the synthesis of new strands takes place. Also includes associated protein complexes.
Identifier: GO:0005657
Parent terms: is a cellular anatomical structure; part of chromosome
Child terms with annotated genes: DNA replication factor C complex (5); replisome (23); nuclear replication fork (42)
